Organism: Homo sapiens
Source: Rat Genome Database disease ontology annotations
Evidence codes: IAGP association of genotype and phenotype

Genes annotated directly (1):
- TSPEAR (thrombospondin type laminin G domain and EAR repeats): IAGP from ClinVar; IAGP from OMIM; IAGP from ClinVar PMID:22678063; 4 more

Disease: ectodermal dysplasia 14
An ectodermal dysplasia characterized by scalp hypotrichosis and hypodontia that has material basis in homozygous or compound heterozygous mutation in the TSPEAR gene on chromosome 21q22.3.
Identifier: DOID:0111662
Synonyms: ECTD14; ECTN14; ECTODERMAL DYSPLASIA 14, HAIR/TOOTH TYPE WITH OR WITHOUT HYPOHIDROSIS; Ectodermal dysplasia-14 of the hair/tooth type; hypohidrotic/hair/tooth/nail type; TSPEAR-related disorder of tooth and hair follicle morphogenesis
Parent terms: is a autosomal recessive disease; is a ectodermal dysplasia
